# Astacins

Organism: Homo sapiens
Source: HGNC gene groups

In molecular biology, the astacins are a family of metallopeptidases. These metallopeptidases belong to the MEROPS peptidase family M12, subfamily M12A (astacin family, clan MA(M)). The protein fold of the peptidase domain for members of this family resembles that of thermolysin, the type example for clan MA, and the predicted active site residues for members of this family and thermolysin occur in the motif HEXXH.   The astacin family of metalloendopeptidases (EC 3.4.24.21) encompasses a range of proteins found in hydra to humans, in mature and developmental systems. Their functions include activation of growth factors, degradation of polypeptides, and processing of extracellular proteins. The proteins are synthesised with N-terminal signal and pro-enzyme sequences, and many contain multiple domains C-terminal to the protease domain. They are either secreted from cells, or are associated with the plasma membrane.  The astacin molecule adopts a kidney shape, with a deep active-site cleft between its N- and C-terminal domains. The zinc ion, which lies at the bottom of the cleft, exhibits a unique penta-coordinated mode of binding, involving 3 histidine residues, a tyrosine and a water molecule (which is also bound to the carboxylate side chain of Glu93). The N-terminal domain comprises 2 alpha-helices and a 5-stranded beta-sheet. The overall topology of this domain is shared by the archetypal zinc-endopeptidase thermolysin. Astacin protease domains also share common features with serralysins, matrix metalloendopeptidases, and snake venom proteases; they cleave peptide bonds in polypeptides such as insulin B chain and bradykinin, and in proteins such as casein and gelatin; and they have arylamidase activity. References: PMID:23092796.

Members (6):
- BMP1 (bone morphogenetic protein 1)
- ASTL (astacin like metalloendopeptidase)
- MEP1A (meprin A subunit alpha)
- TLL2 (tolloid like 2)
- TLL1 (tolloid like 1)
- MEP1B (meprin A subunit beta)

Identifier: HGNC group 894
Parent terms: subgroup of Metzincin metallopeptidases
